Organism: Homo sapiens
Source: ChEA3 tissue library, all tissues
Content: genes co-expressed with the factor in samples of this tissue

Co-expressed genes (300):
FOXD4L1 PPP4R3C RP11-834C11.12 RP11-149F8.3 SNX18P25 ACOT6 SNX18P10 EIF4EP5 RP11-684B2.3 CEACAMP3 SLC35D3 NOL8P1 RP11-561N12.5 GRK1 GXYLT1P5 RXFP4 RP1-313L4.4 NPB TESK2 RECQL4 FZR1 HAGHL ACP4 DUX4L19 OR6L2P
SCGB2A2 ZNF446 WFIKKN1 CH507-396I9.7 HOXC5 FIMP1 TIGD5 SOHLH1 ZNF48 AC004980.7 AC013470.8 EIF4HP2 SCGB1D2 FOXD4L4 GGCX PEX39 E4F1 PCDHA1 RCE1 RTEL1-TNFRSF6B ZC2HC1C CSNK1D CIMAP1A P2RY11 MYL6P2
LENEP AJM1 EIF2AK1 RNF225 MSLNL NTN3 DMPK CTU2 ARHGDIA TRIM41 FSCN2 DNASE1L2 ZNF79 CPNE9 TMEM229A NRTN RP11-270M14.1 LRRC24 KAZALD1 ZNF276 IFFO1 TAS1R3 COX20 SPSB2 CYP4F23P
JMJD8 ZNF324 CDKN1C PHB1P8 MAP3K12 RP11-548K12.1 CIMAP1B SPMIP9 REXO1L2P RAB11FIP3 FOXD4L3 CCDC154 GRID2IP MCCD1 RABL6 RNF224 CBFA2T2 CTB-60B18.10 MSH4 RP13-140E4.1 B3GALT4 SLC13A3 GPR179 HEXIM1 AL132640.1
MLST8 AC016753.1 RP11-325O24.5 RP11-69H7.2 PLPPR3 AC008427.2 AF277315.13 RTP1 FBXO47 INPP5E AP000350.10 BEST1 CTC-470C15.1 ACBD4 EXOC3L4 SPAG11B DND1P1 SPATA32 GXYLT1P4 HSD17B1P1 CDRT15P14 IGSF21 DNAAF8 SPHK2 NEFMP1
SLC25A10 SLC33A2 KANK4 BRICD5 CTD-2521M24.13 SIGLEC16 METRN SLC34A3 TLE1P1 BNC1 TTC9B TMEM184A FREY1 TMEM120B TP53I3 TEDC2 NHLH1 EME2 RP11-844P9.2 RPL23P4 AC136289.1 POLR3H MRPL49 GRIN3A MRNIP
TPBGL MPI AGAP3 ZNF653 MZF1 C8orf82 CES5AP1 IGHV1OR15-1 RP11-294C11.4 ZSCAN21 ANTKMT CFAP410 RP11-160C18.2 ZNF72BP COX6B2 TEX2 SLC2A6 MCRIP2 RP11-175B9.2 MFSD12 SHB ZNHIT2 DUSP8 RAB40C AC002310.11
GIPC2 GDF11 UNCX FN3KRP RP11-430C1.2 PRSS36 RNF40 ZSWIM4 SLFNL1 PCDHGA3 RP11-50D9.4 DOHH KRT87P SMYD2 DUS1L MAMLD1 UPK3B ZNF302 RP5-882O7.4 GSTT1 KRT8P29 SLC9A5 PYCR3 WT1 USP17L6P
PCBP4 MC1R CGB7 NPIPA3 GGA3 PTGER1 NAT14 CIMIP2C RRP7A SMPD3 MS4A4E HCFC1R1 SLC27A1 IL17C NICOL1 AC009014.3 GPAA1 PAQR4 AC108479.2 SLC38A11 TMEM121B CLDN22 RP1-224A6.8 RPL5P18 ZNF580
RNPS1 C17orf107 NTN5 RP11-259G18.3 ZNF629 TONSL RAB26 CPTP GNB1L PTPN5 ST6GALNAC2 RP5-828K20.1 MATCAP1 C6orf136 KLHL35 CD79B PANO1 TLCD3A ZNF784 LINGO1 ST3GAL2 GAL3ST4 CICP16 CACTIN SLC35B2
OLIG3 GREM2 HAUS5 TELO2 DND1 RPL21P42 CBX8 MMP26 ISOC2 FBXL18 ALDH1A2 NEFM SLC25A32 AC005488.11 MROH1 GLI4 GOLGA8G SLC25A22 TMC5 SETD4 CASTOR2 RBP3 AC006014.8 CRTC2 RTEL1
ZBTB12 TSSK5P GNG3 STKLD1 ANKRD30B RING1 INA EOMES NDUFB10 PRR25 ANGPTL8 SURF6 PGAM1P2 RP11-51L5.2 ACTL11P SAMD11 SCX PGP KRABD2 IMPG2 UFSP1 RAB23 NFKBIL1 ZNF646 TAGLN3

Transcription factor: FOXD4 (forkhead box D4)
